Gene set: Mural Thrombus
Species: Homo sapiens
Database: Harmonizome dataset DisGeNET Gene-Disease Associations
Link: https://www.disgenet.org/browser/0/1/0/C0333205
Set type: disease
Association: gene-disease associations curated from genetic association studies
Measurement: genetic association by data aggregation from genome-wide association and other genetic association studies

Genes (7):
- PLG (plasminogen)
- VEGFA (vascular endothelial growth factor A)
- CRP (C-reactive protein)
- MMP14 (matrix metallopeptidase 14)
- SERPINE1 (serpin family E member 1)
- AGT (angiotensinogen)
- NPPC (natriuretic peptide C)
